Organism: Xenopus tropicalis
Source: Alliance of Genome Resources disease annotations
Evidence codes: IEA electronic annotation

Associated genes (1):
- dnajb2 (DnaJ heat shock protein family (Hsp40) member B2): implicated via orthology, IEA based on DNAJB2 (Hsa)

Disease: autosomal recessive distal hereditary motor neuronopathy 5
An autosomal recessive distal hereditary motor neuronopathy characterized by young adult onset of slowly progressive distal muscle weakness and atrophy resulting in gait impairment and loss of reflexes that has material basis in homozygous or compound heterozygous mutation in DNAJB2 on 2q35.
Identifier: DOID:0111214
Synonyms: autosomal recessive distal hereditary motor neuropathy 5; autosomal recessive distal spinal muscular atrophy 5; autosomal recessive distal spinal muscular atrophy type 5; distal spinal muscular atrophy type 5; DSMA5; HMNR5
Parent terms: is a autosomal recessive distal hereditary motor neuronopathy
